# Charcot-Marie-Tooth disease type 2E

Organism: Mus musculus
Source: Rat Genome Database disease ontology annotations
Evidence codes: IAGP association of genotype and phenotype; ISO sequence orthology

A Charcot-Marie-Tooth disease type 2 that has material basis in heterozygous mutation in the light polypeptide neurofilament protein gene (NEFL) on chromosome 8p21.

Genes annotated directly (1):
- Nefl (neurofilament, light polypeptide): IAGP from MouseDO; ISO from CTD; ISO from OMIM; 1 more

Identifier: DOID:0110165
Synonyms: autosomal dominant Charcot-Marie-Tooth disease type 2E; Charcot-Marie-Tooth disease, axonal, Type 2E; Charcot-Marie-Tooth neuropathy type 2E; CMT 2E; CMT2E
Parent terms: is a Charcot-Marie-Tooth disease type 2; is a autosomal dominant disease
